paroxysmal nonkinesigenic dyskinesia 1
Rattus norvegicus, Rat Genome Database disease ontology annotations

A dystonia that is characterized by attacks of dystonic or choreathetotic movements precipitated by stress, fatigue, coffee or alcohol intake or menstruation, and has material basis in autosomal dominant inheritance of heterozygous mutation in the PNKD metallo-beta-lactamase domain containing gene on chromosome 2q35.

Identifier: DOID:0090049
Synonyms: Dystonia 8; DYT8; familial paroxysmal choreoathetosis; Familial Paroxysmal Nonkinesigenic Dyskinesia; FPD1; Mount-Reback syndrome
Parent terms: is a autosomal dominant disease; is a choreatic disease; is a dystonia
Evidence codes: ISO sequence orthology; ISS sequence or structural similarity

Genes annotated directly (1):
- Pnkd (PNKD metallo-beta-lactamase domain containing): ISO from OMIM; ISO from ClinVar PMID:10612827; ISO from CTD PMID:21487022; 1 more
